microRNA set: Jag1
Species: Mus musculus
Database: miEAA, NPInter mature

microRNAs (30):
- mmu-miR-495-3p
- mmu-miR-6370
- mmu-miR-141-3p
- mmu-miR-26b-3p
- mmu-miR-669i
- mmu-miR-1192
- mmu-miR-665-3p
- mmu-miR-6240
- mmu-miR-294-3p
- mmu-miR-126a-5p
- mmu-miR-200b-3p
- mmu-miR-873a-5p
- mmu-miR-7220-3p
- mmu-miR-694
- mmu-miR-200a-3p
- mmu-miR-744-3p
- mmu-miR-335-3p
- mmu-miR-137-3p
- mmu-miR-410-3p
- mmu-miR-325-3p
- mmu-miR-1894-3p
- mmu-miR-466l-3p
- mmu-miR-34c-3p
- mmu-miR-291b-3p
- mmu-miR-470-3p
- mmu-miR-16-1-3p
- mmu-miR-124-3p
- mmu-miR-669j
- mmu-miR-291a-3p
- mmu-miR-501-3p
